Set: GOBP_ASPARTATE_FAMILY_AMINO_ACID_BIOSYNTHETIC_PROCESS
Species: Mus musculus
Database: MSigDB 2026.2.Mm, GO biological process
Description: aspartate family amino acid biosynthetic process
Exact source: GO:0009067

Members (12):
- Asns (asparagine synthetase)
- Aspa (aspartoacylase)
- Bhmt (betaine-homocysteine methyltransferase)
- Bhmt2 (betaine-homocysteine methyltransferase 2)
- Got1 (glutamic-oxaloacetic transaminase 1, soluble)
- Got1l1 (glutamic-oxaloacetic transaminase 1-like 1)
- Got2 (glutamatic-oxaloacetic transaminase 2, mitochondrial)
- Mthfd1 (methylenetetrahydrofolate dehydrogenase (NADP+ dependent), methenyltetrahydrofolate cyclohydrolase, formyltetrahydrofolate synthase)
- Mthfr (methylenetetrahydrofolate reductase)
- Mtr (5-methyltetrahydrofolate-homocysteine methyltransferase)
- Mtrr (5-methyltetrahydrofolate-homocysteine methyltransferase reductase)
- Nit2 (nitrilase family, member 2)
